Gene set: Familial short QT syndrome ORPHA:51083
Species: Homo sapiens
Database: Enrichr library Orphanet Augmented 2021
Set type: genes associated with a disease
Resource: http://www.orphadata.org/

Genes (104):
ACKR1, ADAMTS8, ADCY5, ALDH2, ALPL, ANO5, AQP1, ARHGAP6, ASXL3, C1QA, C1QB, C1QC, CA4, CACNA1C, CACNA1E, CACNA2D1, CACNA2D3, CDKN1C, CHGA, CLDN5, CMTM5, CNTN4, CYYR1, DACH1, DCHS1,
DUSP26, EPB41L3, FRY, FXYD6, GAS7, GFRA2, GLT1D1, GPR162, GPR27, GPRIN3, GUCY1A1, GUCY1B1, HBB, HHATL, HRH2, IGSF21, IQSEC3, IRAG1, ITGA9, KBTBD11, KCNA2, KCNA5, KCNH2, KCNH7, KCNJ2,
KCNQ1, KLHDC8A, LGI2, LMTK1, LRRC4, MAN1C1, MCF2L, MGAT3, MTURN, NCAM1, NDRG2, NHSL2, NRXN1, OLFM1, OLIG1, P2RY13, PADI2, PARM1, PCDH17, PDK4, PDZD4, PGAM2, PLVAP, PLXDC2, PNMA8B,
PPP1R12B, PTGDS, PTPRD, PTPRN2, RAB3C, RAI2, RBFOX1, RERE, RIMBP2, RTN1, SCN4B, SERPING1, SEZ6L, SGIP1, SHISA6, SLC24A3, SLC8A1, SPARCL1, STAB1, TMEM132C, TMEM176A, TMEM176B, TPPP3, TSPAN18, VASH1,
VCAN, VWF, WSCD2, ZNF853
